Disease: Fetal Alcohol Spectrum Disorders
Species: Homo sapiens
Database: Comparative Toxicogenomics Database
Identifier: MESH:D063647

Marker or mechanism genes (4):
- ANK3 (ankyrin 3): PMID 29109170
- BPIFA1 (BPI fold containing family A member 1): PMID 15513904
- NOS1 (nitric oxide synthase 1): PMID 25511929
- RPS6KA1 (ribosomal protein S6 kinase A1): PMID 29109170

Therapeutic target genes (1):
- CAT (catalase): PMID 26074427
